Organism: Candida albicans SC5314
Source: Gene Ontology annotations
Aspect: biological process
Evidence codes: IEA electronic annotation

Genes annotated directly (2):
- MEC1 (protein kinase): acts upstream of or within, IEA
- RAD53 (serine/threonine/tyrosine protein kinase): acts upstream of or within, IEA

GO term: meiotic G2/MI DNA replication checkpoint signaling
A signal transduction process that controls the G2/M1 transition of the meiotic cell cycle and prevents the initiation of nuclear division until DNA replication is complete.
Identifier: GO:0033315
Synonyms: meiotic cell cycle DNA replication checkpoint; meiotic G2/MI DNA replication checkpoint; signal transduction involved in meiotic DNA replication checkpoint
Parent terms: is a DNA replication checkpoint signaling; is a meiotic DNA integrity checkpoint signaling; is a negative regulation of G2/MI transition of meiotic cell cycle
